Compounds and their targets, Probes & Drugs
Organism: Homo sapiens

MEL57A: HCN2 (blocker; biochemical pActivity 4.9; cellular pActivity 4.74); HCN1 (blocker; biochemical pActivity 6.49; cellular pActivity 6.22); HCN4 (blocker; biochemical pActivity 4.12)
pan-HCN-IN-1: HCN4 (cellular pActivity 6.5); HCN1 (cellular pActivity 7.8)
compound 1 [PMID: 33547286]: HCRTR1 (agonist; biochemical pActivity 4.45); HCRTR2 (agonist; biochemical pActivity 8.28; cellular pActivity 8.28)
firazorexton: HCRTR1 (agonist; biochemical pActivity 4.85); HCRTR2 (agonist; biochemical pActivity 7.22; cellular pActivity 7.43)
oveporexton: HCRTR1 (agonist; biochemical pActivity 5.1); HCRTR2 (agonist; biochemical pActivity 8.6; cellular pActivity 7.98)
YNT-185: HCRTR1 (agonist; biochemical pActivity 5.56; cellular pActivity 5.82); HCRTR2 (agonist; biochemical pActivity 7.55; cellular pActivity 7.16)
DANAVOREXTON: HCRTR1 (agonist; biochemical pActivity 7.49); HCRTR2 (agonist; biochemical pActivity 8.26; cellular pActivity 8.26)
orexin-B: HCRTR1 (agonist; biochemical pActivity 7.5); HCRTR2 (agonist; biochemical pActivity 8.25)
RTOXA-43: HCRTR1 (agonist; biochemical pActivity 7.62; cellular pActivity 6.34); HCRTR2 (agonist; cellular pActivity 6.87)
TEBITOREXANT: HCRTR1 (antagonist)
JNJ-10397049: HCRTR1 (antagonist; biochemical pActivity 5.4; cellular pActivity 5.68); HCRTR2 (antagonist; biochemical pActivity 8.0; cellular pActivity 8.3)
EMPA: HCRTR1 (antagonist; biochemical pActivity 6.0; cellular pActivity 5.68); HCRTR2 (antagonist; biochemical pActivity 8.8; cellular pActivity 7.05)
LSN2424100: HCRTR1 (antagonist; biochemical pActivity 6.41; cellular pActivity 6.41); HCRTR2 (antagonist; biochemical pActivity 8.35; cellular pActivity 8.35)
HTL6641: HCRTR1 (antagonist; biochemical pActivity 7.6; cellular pActivity 7.5); HCRTR2 (antagonist; biochemical pActivity 8.45; cellular pActivity 8.45)
Fazamorexant: HCRTR1 (antagonist; biochemical pActivity 7.7); HCRTR2 (antagonist; biochemical pActivity 7.44)
SB-410220: HCRTR1 (antagonist; biochemical pActivity 7.7); HCRTR2 (biochemical pActivity 6.3)
ACT-462206: HCRTR1 (antagonist; biochemical pActivity 8.0; cellular pActivity 7.71); CYP3A4 (biochemical pActivity 4.82); HCRTR2 (antagonist; biochemical pActivity 8.9; cellular pActivity 8.58)
TCS 1102: HCRTR1 (antagonist; biochemical pActivity 8.2; cellular pActivity 8.52); HCRTR2 (antagonist; biochemical pActivity 9.0; cellular pActivity 9.7)
ALMOREXANT: HCRTR1 (antagonist; biochemical pActivity 8.5; cellular pActivity 8.23); HCRTR2 (antagonist; biochemical pActivity 8.9; cellular pActivity 8.33)
PD234503: HCRTR1 (antagonist; biochemical pActivity 8.74); HCRTR2 (biochemical pActivity 6.0)
daridorexant: HCRTR1 (antagonist; biochemical pActivity 8.8; cellular pActivity 9.01; drug target); HCRTR2 (antagonist; biochemical pActivity 9.0; cellular pActivity 8.98)
JH112: HCRTR1 (antagonist; biochemical pActivity 9.14); HCRTR2 (antagonist; biochemical pActivity 7.27)
SB-649868: HCRTR1 (antagonist; biochemical pActivity 9.2; cellular pActivity 9.31; drug target); HCRTR2 (antagonist; biochemical pActivity 9.6; cellular pActivity 8.89)
PMID15261275C1: HCRTR1 (biochemical pActivity 5.7); HCRTR2 (biochemical pActivity 7.0)
PD230903: HCRTR1 (biochemical pActivity 5.7); HCRTR2 (cellular pActivity 7.1)
ACT-462206: HCRTR1 (biochemical pActivity 6.36); HCRTR2 (biochemical pActivity 6.76)
PD243081: HCRTR1 (biochemical pActivity 6.51; cellular pActivity 6.67); HCRTR2 (biochemical pActivity 7.66; cellular pActivity 7.6)
PD174378: HCRTR1 (biochemical pActivity 6.82; cellular pActivity 6.82)
PD242298: HCRTR1 (biochemical pActivity 7.19); HCRTR2 (biochemical pActivity 7.7)
PD243611: HCRTR1 (biochemical pActivity 7.44)
PD174399: HCRTR1 (biochemical pActivity 7.68; cellular pActivity 7.68)
Orexin A: HCRTR1 (biochemical pActivity 7.7; cellular pActivity 9.78); HCRTR2 (biochemical pActivity 7.47; cellular pActivity 8.68)
PD174384: HCRTR1 (biochemical pActivity 7.85; cellular pActivity 7.85); HCRTR2 (biochemical pActivity 5.07; cellular pActivity 5.07)
PD174380: HCRTR1 (biochemical pActivity 7.8; cellular pActivity 7.8)
PD232537: HCRTR1 (biochemical pActivity 8.1); HCRTR2 (cellular pActivity 9.1)
PD174390: HCRTR1 (biochemical pActivity 8.15; cellular pActivity 8.18)
PD174397: HCRTR1 (biochemical pActivity 8.22; cellular pActivity 8.22)
PD128339: HCRTR1 (cellular pActivity 5.01); HCRTR2 (cellular pActivity 7.59)
PD119683: HCRTR1 (cellular pActivity 5.46); HCRTR2 (cellular pActivity 7.46)
PD233651: HCRTR1 (cellular pActivity 5.5)
